spondyloepiphyseal dysplasia Kondo-Fu type
Xenopus laevis, Alliance of Genome Resources disease annotations

A spondyloepiphyseal dysplasia that has material basis in homozygous or compound heterozygous mutation in the MBTPS1 gene on chromosome 16q23.3-q24.1.

Identifier: DOID:0112283
Synonyms: MBTPS1-RELATED CONDITION; SEDKF; SED with elevated blood lysosomal enzymes
Parent terms: is a autosomal recessive disease; is a spondyloepiphyseal dysplasia
Evidence codes: IEA electronic annotation

Associated genes (1):
- mbtps1.L (membrane bound transcription factor peptidase, site 1 L homeolog): implicated via orthology, IEA based on MBTPS1 (Hsa)
